Organism: Homo sapiens
Source: Probes & Drugs

Targets (21):
- RAD52 (RAD52 DNA repair protein): biochemical pActivity 5.19
- MAPT (microtubule associated protein tau): biochemical pActivity 4.88
- ADRA1B (adrenoceptor alpha 1B): biochemical pActivity 5.41
- ADRB1 (adrenoceptor beta 1): biochemical pActivity 4.28
- L3MBTL1 (L3MBTL histone methyl-lysine binding protein 1): biochemical pActivity 6.05
- KDM4C (lysine demethylase 4C): biochemical pActivity 4.95
- TGR: biochemical pActivity 4.35
- ADRA1A (adrenoceptor alpha 1A): biochemical pActivity 5.41
- TDP1 (tyrosyl-DNA phosphodiesterase 1): biochemical pActivity 5.5
- FBXO3 (F-box protein 3): biochemical pActivity 5.25
- ADRA1D (adrenoceptor alpha 1D): biochemical pActivity 5.41
- KDM4E (lysine demethylase 4E): biochemical pActivity 4.85
- AMPC: biochemical pActivity 5.55
- ADRA2A (adrenoceptor alpha 2A): biochemical pActivity 5.41
- BLM (BLM RecQ like helicase): biochemical pActivity 5.2
- ADRA2C (adrenoceptor alpha 2C): biochemical pActivity 5.41
- NPSR1 (neuropeptide S receptor 1): biochemical pActivity 5.4
- ADRB2 (adrenoceptor beta 2): biochemical pActivity 4.39
- RECQL (RecQ like helicase): biochemical pActivity 5.95
- ADRA2B (adrenoceptor alpha 2B): biochemical pActivity 5.41
- APEX1 (apurinic/apyrimidinic endodeoxyribonuclease 1): biochemical pActivity 4.45

Compound: PD050452
